Relations of Homo sapiens GARIN4 in curated interaction databases, through Pathway Commons

GARIN4 interacts with RAB2A (IntAct/BioGRID) [PMID 32296183]; RAB2B (IntAct/BioGRID) [PMID 32296183].